# bicellular tight junction assembly

Organism: Rattus norvegicus
Source: Gene Ontology annotations
Aspect: biological process
Evidence codes: IBA biological aspect of ancestor; IDA direct assay; IEA electronic annotation; IEP expression pattern; IMP mutant phenotype; ISO sequence orthology; ISS sequence or structural similarity

The aggregation, arrangement and bonding together of a set of components to form a tight junction, an occluding cell-cell junction that is composed of a branching network of sealing strands that completely encircles the apical end of each cell in an epithelial sheet.

Genes annotated directly (18):
- Arl2 (ARF like GTPase 2): involved in, ISS
- Cdh5 (cadherin 5): involved in, IEA; ISO
- Cldn1 (claudin 1): involved in, IBA; IEA; ISO
- Cldn3 (claudin 3): involved in, IBA; IEA; ISO
- Cldn6 (claudin 6): involved in, IBA
- Ect2 (epithelial cell transforming 2): involved in, IEA; ISO
- Itgb1 (integrin subunit beta 1): involved in, IMP PMID:18579774
- Micall2 (MICAL-like 2): involved in, ISS; ISO
- Mtdh (metadherin): involved in, IEP PMID:15383321
- Ocln (occludin): involved in, IEA; IBA; ISO
- Pak2 (p21 (RAC1) activated kinase 2): involved in, IEA; ISO
- Pard3 (par-3 family cell polarity regulator): involved in, IMP PMID:18082612
- Pdcd6ip (programmed cell death 6 interacting protein): involved in, ISS; IEA; ISO
- Pof1b (POF1B, actin binding protein): involved in, IBA; IEA; ISO
- Rab13 (RAB13, member RAS oncogene family): involved in, ISS; ISO
- Ramp2 (receptor activity modifying protein 2): involved in, ISS; ISO
- Slc39a9 (solute carrier family 39, member 9): involved in, IMP PMID:27164415; IDA PMID:35625396
- Tbcd (tubulin folding cofactor D): involved in, IBA

Genes annotated directly: involved in, ISO (12):
- Grhl2 (grainyhead-like transcription factor 2)
- Dlg1 (discs large MAGUK scaffold protein 1)
- Marveld2 (MARVEL domain containing 2)
- Marveld3 (MARVEL domain containing 3)
- Esam (endothelial cell adhesion molecule)
- Afdn (afadin, adherens junction formation factor)
- Tjp1 (tight junction protein 1)
- Actn4 (actinin alpha 4)
- Frmpd2 (FERM and PDZ domain containing 2)
- Mpp7 (MAGUK p55 scaffold protein 7)
- Pecam1 (platelet and endothelial cell adhesion molecule 1)
- Ctnnb1 (catenin beta 1)

Genes annotated directly: acts upstream of or within, ISO (4):
Cdh1 Cgn Srf Wnt11

Shown not to apply (2):
- Alox12b (arachidonate 12-lipoxygenase, 12R type): involved in, ISO
- Aloxe3 (arachidonate epidermal lipoxygenase 3): involved in, ISO

Identifier: GO:0070830
Synonyms: tight junction formation
Parent terms: is a tight junction assembly; part of apical junction assembly
